regulation of metanephric cap mesenchymal cell proliferation
Homo sapiens, Harmonizome dataset GO Biological Process Annotations

Any process that modulates the frequency, rate, or extent of metanephric cap mesenchymal cell proliferation. Metanephric cap mesenchymal cell proliferation is the multiplication or reproduction of metanephric cap mesenchymal cells, resulting in the expansion of the cell population. A metanephric cap mesenchymal cell is a mesenchymal cell that has condensed with other mesenchymal cells surrounding the ureteric bud tip. (Gene Ontology, GO_0090095)

Link: http://amigo.geneontology.org/amigo/term/GO:0090095
Set type: biological process
Association: gene-biological process associations from curated gene annotations
Measurement: association by literature curation

Genes (1):
MYC
